choroiditis
Danio rerio, Alliance of Genome Resources disease annotations

Inflammation of the choroid.

Identifier: DOID:11406
Parent terms: is a posterior uveitis; is a choroid disease
Child terms with annotated genes: chorioretinitis (15)
Evidence codes: IEA electronic annotation

Associated genes (6):
- bfb (complement component bfb): implicated via orthology, IEA based on CFB (Hsa)
- cfb (complement factor B): implicated via orthology, IEA based on CFB (Hsa)
- cfbl (complement factor b, like): implicated via orthology, IEA based on CFB (Hsa)
- cfh (complement factor H): implicated via orthology, IEA based on CFH (Hsa)
- cfhl1 (complement factor H like 1): implicated via orthology, IEA based on CFH (Hsa)
- cfhl2 (complement factor H like 2): implicated via orthology, IEA based on CFH (Hsa)

Further genes annotated to more specific terms (15):
col2a1a, col2a1b, cxcl8a, cxcl8b.1, cxcl8b.3, il10, il6, mhc1uba, mhc1uma, mhc1zba, mhc1zca, mhc1zda, mhc1zea, mhc1zfa, mhc1zja
